Cyclin-dependent kinase 1 (CDK1)
Therapeutic Target Database, clinical trial target

Gene: CDK1
Synonyms: P34CDC2; P34 protein kinase; CDKN1; CDC28A; CDC2
Class: Kinase
EC number: EC 2.7.11.22
Function: Required in higher cells for entry into S-phase and mitosis. Phosphorylates PARVA/actopaxin, APC, AMPH, APC, BARD1, Bcl-xL/BCL2L1, BRCA2, CALD1, CASP8, CDC7, CDC20, CDC25A, CDC25C, CC2D1A, CENPA, CSNK2 proteins/CKII, FZR1/CDH1, CDK7, CEBPB, CHAMP1, DMD/dystrophin, EEF1 proteins/EF-1, EZH2, KIF11/EG5, EGFR, FANCG, FOS, GFAP, GOLGA2/GM130, GRASP1, UBE2A/hHR6A, HIST1H1 proteins/histone H1, HMGA1, HIVEP3/KRC, LMNA, LMNB, LMNC, LBR, LATS1, MAP1B, MAP4, MARCKS, MCM2, MCM4, MKLP1, MYB, NEFH, NFIC, NPC/nuclear pore complex, PITPNM1/NIR2, NPM1, NCL, NUCKS1, NPM1/numatrin, ORC1, PRKAR2A, EEF1E1/p18, EIF3F/p47, p53/TP53, NONO/p54NRB, PAPOLA, PLEC/plectin, RB1, UL40/R2, RAB4A, RAP1GAP, RCC1, RPS6KB1/S6K1, KHDRBS1/SAM68, ESPL1, SKI, BIRC5/survivin, STIP1, TEX14, beta-tubulins, MAPT/TAU, NEDD1, VIM/vimentin, TK1, FOXO1, RUNX1/AML1, SAMHD1, SIRT2 and RUNX2. CDK1/CDC2-cyclin-B controls pronuclear union in interphase fertilized eggs. Essential for early stages of embryonic development. During G2 and early mitosis, CDC25A/B/C-mediated dephosphorylation activates CDK1/cyclin complexes which phosphorylate several substrates that trigger at least centrosome separation, Golgi dynamics, nuclear envelope breakdown and chromosome condensation. Once chromosomes are condensed and aligned at the metaphase plate, CDK1 activity is switched off by WEE1- and PKMYT1-mediated phosphorylation to allow sister chromatid separation, chromosome decondensation, reformation of the nuclear envelope and cytokinesis. Inactivated by PKR/EIF2AK2- and WEE1-mediated phosphorylation upon DNA damage to stop cell cycle and genome replication at the G2 checkpoint thus facilitating DNA repair. Reactivated after successful DNA repair through WIP1-dependent signaling leading to CDC25A/B/C-mediated dephosphorylation and restoring cell cycle progression. In proliferating cells, CDK1-mediated FOXO1 phosphorylation at the G2-M phase represses FOXO1 interaction with 14-3-3 proteins and thereby promotes FOXO1 nuclear accumulation and transcription factor activity, leading to cell death of postmitotic neurons. The phosphorylation of beta-tubulins regulates microtubule dynamics during mitosis. NEDD1 phosphorylation promotes PLK1-mediated NEDD1 phosphorylation and subsequent targeting of the gamma-tubulin ring complex (gTuRC) to the centrosome, an important step for spindle formation. In addition, CC2D1A phosphorylation regulates CC2D1A spindle pole localization and association with SCC1/RAD21 and centriole cohesion during mitosis. The phosphorylation of Bcl-xL/BCL2L1 after prolongated G2 arrest upon DNA damage triggers apoptosis. In contrast, CASP8 phosphorylation during mitosis prevents its activation by proteolysis and subsequent apoptosis. This phosphorylation occurs in cancer cell lines, as well as in primary breast tissues and lymphocytes. EZH2 phosphorylation promotes H3K27me3 maintenance and epigenetic gene silencing. CALD1 phosphorylation promotes Schwann cell migration during peripheral nerve regeneration. CDK1-cyclin-B complex phosphorylates NCKAP5L and mediates its dissociation from centrosomes during mitosis. Regulates the amplitude of the cyclic expression of the core clock gene ARNTL/BMAL1 by phosphorylating its transcriptional repressor NR1D1, and this phosphorylation is necessary for SCF(FBXW7)-mediated ubiquitination and proteasomal degradation of NR1D1. Plays a key role in the control of the eukaryotic cell cycle by modulating the centrosome cycle as well as mitotic onset; promotes G2-M transition, and regulates G1 progress and G1-S transition via association with multiple interphase cyclins.

Drugs by highest clinical status
Phase 2: P-276 (inhibitor); Ro 31-7453 (inhibitor); P276-00 (inhibitor); R-roscovitine (inhibitor)
Phase 1: AG-024322 (inhibitor); PHA-793887 (inhibitor); RGB-286638 (inhibitor)
Patented: Pyrrolo[2,3-d]pyrimidine derivative 10 (inhibitor); Pyrrolo[2,3-d]pyrimidine derivative 9 (inhibitor); Naphthyridine and isoquinoline derivative 1 (inhibitor); 4-(thiazol-5-yl)-pyrimidine derivative 2 (inhibitor); Indole-based analog 13 (inhibitor); Pyrazolo[1,5-a]-1,3,5-triazine derivative 1 (inhibitor); Isoquinoline 1,3-dione derivative 1 (inhibitor); CHIR-99021 (inhibitor); Roscovitine derivative 1 (inhibitor); Tricyclic benzimidazole derivative 1 (inhibitor); KENPAULLONE (inhibitor); PMID25991433-Compound-A1 (inhibitor); Oxazolyl methylthiothiazole derivative 1 (inhibitor)
Discontinued in Phase 3: SCH 727965 (inhibitor)
Discontinued in Phase 2: BAY 10-00394 (inhibitor)
Discontinued in Phase 1: R547 (inhibitor); ZK 304709 (inhibitor)
Preclinical: ON-01135 (inhibitor); L-751250 (binder)
Terminated: CGP-60474 (inhibitor); Olomoucine (binder)
Investigative: (2,6-Diamino-pyridin-3-yl)-phenyl-methanone (inhibitor); Cdk1 inhibitor (inhibitor); CGP74514A (inhibitor); IN1535 (binder); JNJ-7706621 (inhibitor); alsterpaullone 2-cyanoethyl (inhibitor); BMS-265246 (inhibitor); 4-phenyl-2-(phenylamino)pyrimidine-5-carbonitrile (inhibitor); 3,4-bis(indol-3-yl)maleimide derivative (inhibitor); Microxine (inhibitor); 2-(p-toluidino)-4-phenylpyrimidine-5-carbonitrile (inhibitor); 4-(Quinolin-4-yl)-N-p-tolylpyrimidin-2-amine (inhibitor); CVT-313 (inhibitor); 4-(Quinolin-3-yl)-N-p-tolylpyrimidin-2-amine (inhibitor); Purvalanol A (inhibitor); Cdk1/2 inhibitor III (inhibitor); K00024 (inhibitor); 10Z-Hymenialdisine (binder); aminopurvalanol A (inhibitor); 9-Nitropaullone (inhibitor); SU9516 (binder); Quinoxaline1 (inhibitor); AZAKENPAULLONE (inhibitor); PMID18986805C9b (inhibitor); Thieno analogue of kenpaullone (inhibitor); Indirubin-5-sulfonate (binder); PF-228 (inhibitor); aloisine A (inhibitor); NU6140 (inhibitor); PMID19115845C89S (inhibitor); Indirubin-3'-monoxime (binder); 3-(indole-3-yl)-4-phenyl-1H-pyrrole-2,5-dione (inhibitor); 3,4-di-(4-methoxyphenyl)-1H-pyrrole-2,5-dione (inhibitor); 3,4-diphenyl-1H-pyrrole-2,5-dione (inhibitor); 3-(4-methoxyphenyl)-4-phenyl-1H-pyrrole-2,5-dione (inhibitor); Bisindolylmaleimide-I (inhibitor); RO-316233 (inhibitor)
